Transcription factor: NFE2L1 (NFE2 like bZIP transcription factor 1)
Species: Homo sapiens
Database: ChEA3, ARCHS4 co-expression library
Content: the 300 genes whose expression follows the factor's most closely across public RNA-seq samples

Co-expressed genes (300):
KIF1C CDC42BPB CNOT12 MAP4 ATP2A2 HDLBP APP GANAB MFN2 DAB2IP ZC3H7B SYNPO LAMB2 DVL1 MYO1C EIF4G1 RAD23B TAOK2 PRKACA MAST2 INPPL1 NACC1 NDST1 PRKCSH DAG1
GPR107 NOP9 PRRC2A ANKRD52 PLXNB2 PACSIN3 OGDH BAG6 FAM168B BLTP2 ABL1 SLC39A7 CLUH P4HB SEC61A1 PTPA ATN1 TMEM63B MINK1 SLC12A4 NUCB1 CENPB GNB1 MGAT4B CARM1
LAMP1 MYO18A SREBF2 MOGS U2AF2 MPRIP SMG5 JPH2 ZBTB47 DLST FLII ARHGAP35 SUPT6H GPC1 ATXN7L3 LAMC1 TPM2 ZNF512B UPF1 HYOU1 TSPAN9 SPEG SDF4 GTF3C1 NOMO2
SCAF1 ZDHHC5 TIMP2 YWHAG HNRNPUL2-BSCL2 NIBAN2 AKT1 CLSTN1 DYNLL2 FKBP10 ACTN4 NMTRS-TGA3-1 IGHD1-1 IGHD1-14 IGHD1-20 IGHD1-26 IGHD1-7 IGHD1OR15-1A IGHD1OR15-1B IGHD2-21 IGHD4-11 IGHD4-17 IGHD4-23 IGHD4-4 IGHD4OR15-4A
IGHD4OR15-4B IGHD5-12 IGHD5-18 IGHD5-24 IGHD5-5 IGHD5OR15-5A IGHD5OR15-5B IGHD6-13 IGHD6-19 IGHD6-25 IGHD6-6 IGHD7-27 IGHVIII-22-2 TRBD1 TRDD1 TRDD2 TRDD3 PKM ELOCP4 TRIM60P10Y TRAF7 INTS1 IGHD3OR15-3A IGHD3OR15-3B TBC1D9B
TSPY21P KDM5C ELOCP13 RRBP1 TCAP SCRIB YWHAEP2 CTNNA1 KRTAP5-14P LZTS2 ATP1A1 TSPY16P MYH9 MTND3P3 ESRRA IGHD2OR15-2A IGHD2OR15-2B ZNF664 SETD7 CHMP4B CD151 ACADVL ZFAND3 YKT6 USP5
BCL9L ELOCP9 TNNC1 LSM14B MAP7D1 CDY8P GCN1 CEP170B BCAR1 ERF PLXNA1 SKI HSPB6 MLEC NFIX KIF13A SELENON ADCY6 MB GIPC1 MEGF8 PLCB3 PTPRF TRIP10 MRC2
CIC MTND3P20 GNA11 EEF2 CUEDC1 PTPN23 SH3PXD2A ERGIC1 CAPNS1 OBSCN AKT1S1 GALNT2 ISY1-RAB43 HDGF GRINA TRIM54 LRRC59 EEF1A2 SEMA6C NCOR2 SZRD1 SLC4A2 APH1A LMOD2 SEC16A
NEURL4 LASP1 PERM1 COX6A2 SH3BP5L CKMT2 LARP1 PLEKHM2 DNAJB2 ACTN2 SERPINH1 LAMB1 ARF3 IPO7 NELFB ZNF768 ARFGAP1 TMEM184B TOM1L2 LRP5 ECE1 SCN4A IGKV2D-36 KLHL38 PRRC2B
ECPAS CAVIN1 HNRNPUL1 CHPF FAM120A APLP2 SBF1 BCL2L2 DVL3 SYPL2 DAPK3 NRAP FLNB CKM HNRNPL PRPF19 ELOCP10 ELOCP34 MYOZ1 ITGA3 SNX33 CLPTM1 PSMD3 ADAM15 ARHGEF11
HNRNPUL2 CALR CACNA1S INF2 FLNA LDB3 PCNX3 FITM1 ZNF358 MLLT1 SVIL AP3D1 ADD1 USP19 MYO18B ALPK3 ACO2 COL18A1 DNAJC5 ITGB5 AP2B1 CASQ1 STAC3 PLOD1 UBE2Z
PEX5 PGM1 ASB10 MMP14 PLEC ITGAV CHPF2 FHL1 MYBPC2 S100A1 FBXL19 MTSS2 GBF1 GLYR1 CRIPTOP1 MYLK2 PLCG1 TNPO2 TXLNB SRL MYOF MYH7 ACIN1 CTDNEP1 PGAM2
